GO term: leukotriene B4 catabolic process
Species: Homo sapiens
Database: Gene Ontology annotations
Description: The chemical reactions and pathways resulting in the breakdown of leukotriene B4, a leukotriene composed of (6Z,8E,10E,14Z)-eicosatetraenoic acid having (5S)- and (12R)-hydroxy substituents.
Identifier: GO:0036101
Synonyms: leukotriene B4 breakdown; leukotriene B4 catabolism; leukotriene B4 degradation; LTB4 catabolism
Parent terms: is a leukotriene catabolic process; is a leukotriene B4 metabolic process; is a long-chain fatty acid catabolic process; is a icosanoid catabolic process
Aspect: biological process
Evidence codes: IDA direct assay; IEA electronic annotation; ISS sequence or structural similarity

Genes annotated directly (4):
- CYP4F2 (cytochrome P450 family 4 subfamily F member 2): involved in, IDA PMID:10492403; IDA PMID:8026587; IDA (occurs in liver) PMID:9799565
- CYP4F3 (cytochrome P450 family 4 subfamily F member 3): involved in, IDA PMID:11461919; IDA PMID:9675028; IEA
- CYP4A11 (cytochrome P450 family 4 subfamily A member 11): involved in, IEA
- CYP4F12 (cytochrome P450 family 4 subfamily F member 12): involved in, ISS
